MTCH1 (Homo sapiens): relations recorded in curated interaction databases

MTCH1 interacts with ABCB7 (BioGRID) [PMID 22939629, 32877691]; ABCD3 (BioGRID) [PMID 32877691]; ACBD5 (BioGRID) [PMID 32877691]; ACOT2 (BioGRID) [PMID 32877691]; ACSL4 (BioGRID) [PMID 32877691]; AFG3L2 (BioGRID) [PMID 32877691]; AKAP1 (BioGRID) [PMID 32877691, 34079125]; ALDH3A2 (BioGRID) [PMID 32877691]; ANAPC7 (BioGRID) [PMID 32877691]; APLNR (IntAct/BioGRID) [PMID 28298427]; APOL2 (BioGRID) [PMID 32877691]; ARGLU1 (BioGRID) [PMID 32877691]; ARMC10 (BioGRID) [PMID 32877691]; ARMCX3 (BioGRID) [PMID 32877691]; ATAD3A (BioGRID) [PMID 32877691]; ATAD3B (BioGRID) [PMID 32877691]; ATP1A1 (BioGRID) [PMID 26344197]; ATP1B1 (BioGRID) [PMID 26344197]; ATP1B3 (BioGRID) [PMID 26344197]; ATP5F1A (BioGRID) [PMID 26344197]; ATP5F1D (BioGRID) [PMID 26344197]; ATP5MG (BioGRID) [PMID 26344197]; ATP5PB (BioGRID) [PMID 26344197]; ATP5PO (BioGRID) [PMID 26344197]; ATP6V0D1 (BioGRID) [PMID 26344197].
MTCH1 interacts with ATPAF1 (BioGRID) [PMID 32877691]; BCL2L13 (BioGRID) [PMID 32877691]; BNIP3 (BioGRID) [PMID 32877691]; BNIP3L (BioGRID) [PMID 32877691]; C15orf48 (BioGRID) [PMID 27499296]; C9orf72 (BioGRID) [PMID 32877691]; CACYBP (BioGRID) [PMID 32877691]; CDC23 (BioGRID) [PMID 32877691]; CHCHD3 (BioGRID) [PMID 32877691]; CHMP7 (BioGRID) [PMID 32877691]; CISD1 (BioGRID) [PMID 32877691]; CLEC2B (BioGRID) [PMID 33961781]; CRYBG3 (BioGRID) [PMID 32877691]; CYB5B (BioGRID) [PMID 32877691, 33961781]; CYB5R3 (BioGRID) [PMID 32877691]; DDRGK1 (BioGRID) [PMID 32807901]; DEPDC1B (BioGRID) [PMID 32877691]; DNAJA2 (BioGRID) [PMID 32877691]; DNAJC11 (BioGRID) [PMID 32877691]; DNAJC7 (BioGRID) [PMID 32877691]; DNM1L (BioGRID) [PMID 32877691]; DUSP22 (BioGRID) [PMID 27432908]; DUSP28 (BioGRID) [PMID 27432908]; EDEM1 (IntAct/BioGRID) [PMID 22119785, 33961781]; EGLN3 (BioGRID) [PMID 26972000].
MTCH1 interacts with EHBP1 (BioGRID) [PMID 32877691]; ELOB (BioGRID) [PMID 32877691]; ERBB2 (BioGRID) [PMID 25640309]; EWSR1 (BioGRID) [PMID 22939629]; EXD2 (BioGRID) [PMID 32877691]; FAF2 (BioGRID) [PMID 32877691]; FASN (BioGRID) [PMID 26344197]; FBXL4 (BioGRID) [PMID 32877691]; FGFR1 (BioGRID) [PMID 18022941]; FGFR1OP2 (BioGRID) [PMID 22939629]; FKBP4 (BioGRID) [PMID 32877691]; FKBP8 (BioGRID) [PMID 32877691]; FUNDC2 (BioGRID) [PMID 32877691]; GK (BioGRID) [PMID 32877691]; GNB4 (BioGRID) [PMID 32877691]; GOLGA3 (BioGRID) [PMID 32877691]; GSK3A (IntAct/BioGRID) [PMID 30824926]; HIF1AN (IntAct/BioGRID) [PMID 26972000]; HK1 (BioGRID) [PMID 32877691]; HK2 (BioGRID) [PMID 32877691]; HNRNPU (BioGRID) [PMID 22939629]; HSCB (IntAct/BioGRID) [PMID 28380382]; HSDL1 (BioGRID) [PMID 32877691]; ILVBL (BioGRID) [PMID 26344197]; IMMT (BioGRID) [PMID 32877691].
MTCH1 interacts with IMPDH1 (IntAct/BioGRID) [PMID 28514442, 33961781]; INF2 (BioGRID) [PMID 32877691]; INS (BioGRID) [PMID 32457219]; LAMTOR3 (BioGRID) [PMID 22939629]; LARP4 (BioGRID) [PMID 32877691]; LMBR1L (BioGRID) [PMID 31073040]; LMF2 (BioGRID) [PMID 32877691]; LRRC55 (BioGRID) [PMID 33961781]; MARCHF2 (BioGRID) [PMID 32877691]; MAVS (BioGRID) [PMID 32877691]; MFF (BioGRID) [PMID 32877691]; MFN1 (BioGRID) [PMID 32877691]; MFN2 (BioGRID) [PMID 32877691]; MIEF1 (BioGRID) [PMID 32877691]; MIGA1 (BioGRID) [PMID 32877691]; MLX (BioGRID) [PMID 32877691]; MTFR1 (BioGRID) [PMID 32877691]; MTFR1L (BioGRID) [PMID 32877691]; MTFR2 (BioGRID) [PMID 32877691]; MTX2 (BioGRID) [PMID 32877691]; MTX3 (BioGRID) [PMID 32877691]; MYO19 (BioGRID) [PMID 32877691]; NABP2 (IntAct/BioGRID) [PMID 26496610]; NBR1 (BioGRID) [PMID 32877691]; NDUFS1 (BioGRID) [PMID 26344197].
MTCH1 interacts with NDUFS2 (BioGRID) [PMID 32877691]; NDUFS7 (BioGRID) [PMID 32877691]; NDUFV1 (BioGRID) [PMID 26344197]; NLRP3 (IntAct/BioGRID) [PMID 26496610]; NME2 (BioGRID) [PMID 32877691]; NRG1 (BioGRID) [PMID 26186194]; NUDCD3 (BioGRID) [PMID 32877691]; OCIAD1 (BioGRID) [PMID 32877691]; PDCL (BioGRID) [PMID 32877691]; PEX1 (BioGRID) [PMID 32877691]; PEX14 (BioGRID) [PMID 32877691]; PEX19 (BioGRID) [PMID 32877691]; PEX5 (BioGRID) [PMID 32877691]; PGRMC2 (BioGRID) [PMID 32877691]; POTEE (BioGRID) [PMID 32877691]; PRKAR2A (BioGRID) [PMID 32877691]; PRKAR2B (BioGRID) [PMID 32877691]; PRKCD (BioGRID) [PMID 32877691]; PRKCQ (BioGRID) [PMID 32877691]; PRPF19 (BioGRID) [PMID 26344197]; PSEN1 (IntAct/HPRD) [PMID 10551805, 12377771]; PSMC1 (BioGRID) [PMID 26344197]; PSMC2 (BioGRID) [PMID 26344197]; PSMC3 (BioGRID) [PMID 26344197]; PSMC4 (BioGRID) [PMID 26344197].
MTCH1 interacts with PSMC6 (BioGRID) [PMID 26344197]; PSMD11 (BioGRID) [PMID 26344197]; PSMD14 (BioGRID) [PMID 26344197]; PSMD2 (BioGRID) [PMID 26344197]; PSMD3 (BioGRID) [PMID 26344197]; PSMD7 (BioGRID) [PMID 26344197]; PTPN1 (BioGRID) [PMID 32877691]; RAB1A (BioGRID) [PMID 32877691]; RAB3B (BioGRID) [PMID 32877691]; RAB7A (BioGRID) [PMID 32877691]; RAC1 (IntAct/BioGRID) [PMID 31980649]; RHOT2 (BioGRID) [PMID 32877691]; RIC8A (IntAct/BioGRID) [PMID 28514442]; RMDN3 (BioGRID) [PMID 32877691]; RNF4 (BioGRID) [PMID 29180619]; RPN1 (BioGRID) [PMID 26344197]; SAR1B (BioGRID) [PMID 32877691]; SCN3B (IntAct/BioGRID) [PMID 28514442, 33961781]; SDHA (BioGRID) [PMID 26344197]; SLAMF1 (BioGRID) [PMID 26186194]; SLC22A9 (BioGRID) [PMID 33961781]; SLC25A3 (BioGRID) [PMID 26344197]; SLC25A46 (BioGRID) [PMID 28057766]; SLC30A9 (BioGRID) [PMID 32877691]; SMAD2 (IntAct) [PMID 18729074].
MTCH1 interacts with SMCR8 (BioGRID) [PMID 32877691]; SMIM12 (BioGRID) [PMID 32877691]; SNAP29 (BioGRID) [PMID 32877691]; SNAP47 (BioGRID) [PMID 32877691]; SPPL2B (IntAct/BioGRID) [PMID 28514442, 33961781]; SPRTN (BioGRID) [PMID 33567341]; ST13 (BioGRID) [PMID 32877691]; STIP1 (BioGRID) [PMID 32877691]; STUB1 (BioGRID) [PMID 32877691]; SUGT1 (BioGRID) [PMID 32877691]; SYP (BioGRID) [PMID 33961781]; TACC1 (BioGRID) [PMID 32877691]; TACSTD2 (BioGRID) [PMID 33961781]; TCTN2 (IntAct/BioGRID) [PMID 28514442, 33961781]; TDRKH (BioGRID) [PMID 32877691]; TGFA (BioGRID) [PMID 33961781]; TIMMDC1 (IntAct/BioGRID) [PMID 24344204]; TOMM22 (BioGRID) [PMID 26344197]; TOMM40 (BioGRID) [PMID 26344197, 32877691]; TOMM5 (BioGRID) [PMID 32877691]; TOMM70 (BioGRID) [PMID 32877691]; TOR1AIP2 (IntAct/BioGRID) [PMID 28514442, 33961781]; TPM3 (BioGRID) [PMID 26344197]; TRABD (BioGRID) [PMID 32877691]; TRAK1 (BioGRID) [PMID 32877691].
MTCH1 interacts with TRIM26 (IntAct/BioGRID) [PMID 26496610]; TRIM67 (BioGRID) [PMID 36215168]; TSPAN2 (IntAct/BioGRID) [PMID 28514442, 33961781]; TXNL1 (BioGRID) [PMID 32877691]; UBXN4 (BioGRID) [PMID 32877691]; UFL1 (BioGRID) [PMID 32807901]; USP30 (BioGRID) [PMID 32877691]; USP7 (BioGRID) [PMID 25925205]; VDAC1 (BioGRID) [PMID 26344197]; VDAC2 (BioGRID) [PMID 26344197]; VDAC3 (BioGRID) [PMID 26344197]; VPS13A (BioGRID) [PMID 32877691]; VPS13D (BioGRID) [PMID 32877691]; VSIG1 (BioGRID) [PMID 33961781]; VSIG4 (BioGRID) [PMID 26186194]; WDR41 (BioGRID) [PMID 32877691]; YKT6 (BioGRID) [PMID 32877691].